GO term: NADH dehydrogenase activity
Species: Drosophila melanogaster
Database: Gene Ontology annotations
Description: Catalysis of the reaction: NADH + H+ + acceptor = NAD+ + reduced acceptor.
Identifier: GO:0003954
Parent terms: is a oxidoreductase activity, acting on NAD(P)H
Child terms with annotated genes: NADH dehydrogenase (ubiquinone) activity (19); NADH dehydrogenase (quinone) (non-electrogenic) activity (1)
Aspect: molecular function
Evidence codes: IBA biological aspect of ancestor; IEA electronic annotation; ISS sequence or structural similarity

Genes annotated directly (2):
- Pyroxd1 (Pyridine nucleotide-disulfide oxidoreductase domain 1): enables, ISS; IEA
- AIF (Apoptosis inducing factor): enables, ISS; IEA

Genes annotated directly: contributes to, IBA (5):
- mt:ND1 (mitochondrial NADH-ubiquinone oxidoreductase chain 1)
- mt:ND4 (mitochondrial NADH-ubiquinone oxidoreductase chain 4)
- ND-23 (NADH dehydrogenase (ubiquinone) 23 kDa subunit)
- ND-24 (NADH dehydrogenase (ubiquinone) 24 kDa subunit)
- ND-24L (NADH dehydrogenase (ubiquinone) 24 kDa subunit-like)

Further genes annotated to more specific terms (15):
mt:ND4L ND-20 mt:ND3 ND-49 ND-51L2 ND-75 ND-49L mt:ND6 ND-51L1 ND-51 mt:ND2 CG17221 ND-30 mt:ND5 ND-20L
